# Lissencephaly

Organism: Homo sapiens
Source: Harmonizome dataset DISEASES Curated Gene-Disease Association Evidence Scores 2025
Set type: disease
Association: gene-disease associations by integrating evidence from manual literature curation
Measurement: association by literature curation

A congenital nervous system abnormality characterized by the absence of folds in the cerebral cortex and caused_by defective neuronal migration during the 12th to 24th weeks of gestation. (Human Disease Ontology, DOID_0050453)

Genes (38):
TUBB2B GPR101 DAG1 APC2 POMK TP73 KATNB1 TMTC3 CASP2 CDK5 FKRP CEP85L POMGNT1 POMGNT2 TUBGCP2 ARX CRPPA RXYLT1 FKTN MACF1 EML1 LAMB1 TUBA1A POMT1 POMT2
DCX NDE1 CRADD CAMSAP1 RELN CTNNA2 B4GAT1 PAFAH1B1 TMX2 TUBG1 KIF2A B3GALNT2 LARGE1
